Organism: Mus musculus
Source: RegNetwork

Targets (28):
- Ctcf (CCCTC-binding factor)
- H3f3a (H3.3 histone A)
- Pelp1 (proline, glutamic acid and leucine rich protein 1)
- Prpf31 (pre-mRNA processing factor 31)
- Senp3 (SUMO/sentrin specific peptidase 3)
- Taf4 (TATA-box binding protein associated factor 4)
- Taf1 (TATA-box binding protein associated factor 1)
- H3c11 (H3 clustered histone 11)
- Taf6 (TATA-box binding protein associated factor 6)
- Foxp3 (forkhead box P3)
- Mga (MAX gene associated)
- Kpna2 (karyopherin subunit alpha 2)
- H3c7 (H3 clustered histone 7)
- Kpna3 (karyopherin subunit alpha 3)
- H3c8 (H3 clustered histone 8)
- Srf (serum response factor)
- Kpna1 (karyopherin subunit alpha 1)
- E2f6 (E2F transcription factor 6)
- Mcrs1 (microspherule protein 1)
- Ruvbl1 (RuvB-like AAA ATPase 1)
- Taf7 (TATA-box binding protein associated factor 7)
- Taf9 (TATA-box binding protein associated factor 9)
- Ctnnb1 (catenin beta 1)
- H3c10 (H3 clustered histone 10)
- Max (Max protein)
- Rnf2 (ring finger protein 2)
- Kat8 (K(lysine) acetyltransferase 8)
- Rbbp5 (retinoblastoma binding protein 5, histone lysine methyltransferase complex subunit)

Regulator: Chd8 (chromodomain helicase DNA binding protein 8)
